Organism: Homo sapiens
Source: miEAA, miRTarBase mature

microRNAs (83):
hsa-miR-103a-3p, hsa-miR-107, hsa-miR-1184, hsa-miR-1228-3p, hsa-miR-1304-5p, hsa-miR-1827, hsa-miR-188-5p, hsa-miR-1976, hsa-miR-204-5p, hsa-miR-211-5p, hsa-miR-24-3p, hsa-miR-30c-1-3p, hsa-miR-30c-2-3p, hsa-miR-3122, hsa-miR-3133, hsa-miR-342-3p, hsa-miR-34a-5p, hsa-miR-34c-5p, hsa-miR-3609, hsa-miR-3688-3p, hsa-miR-3913-5p, hsa-miR-3929, hsa-miR-3978, hsa-miR-4274, hsa-miR-4279,
hsa-miR-4282, hsa-miR-4284, hsa-miR-4310, hsa-miR-4320, hsa-miR-4433b-3p, hsa-miR-4478, hsa-miR-449a, hsa-miR-449b-5p, hsa-miR-450a-1-3p, hsa-miR-4511, hsa-miR-4649-3p, hsa-miR-4661-3p, hsa-miR-4722-3p, hsa-miR-4722-5p, hsa-miR-4725-5p, hsa-miR-4740-3p, hsa-miR-4780, hsa-miR-485-5p, hsa-miR-498-5p, hsa-miR-5008-5p, hsa-miR-5089-5p, hsa-miR-5197-5p, hsa-miR-548ah-5p, hsa-miR-548au-3p, hsa-miR-548az-5p,
hsa-miR-548t-5p, hsa-miR-5571-5p, hsa-miR-5583-3p, hsa-miR-5702, hsa-miR-577, hsa-miR-6089, hsa-miR-619-5p, hsa-miR-623, hsa-miR-627-5p, hsa-miR-6506-5p, hsa-miR-6513-5p, hsa-miR-665, hsa-miR-6727-3p, hsa-miR-6747-3p, hsa-miR-6765-5p, hsa-miR-6778-3p, hsa-miR-6780b-3p, hsa-miR-6788-5p, hsa-miR-6808-5p, hsa-miR-6832-3p, hsa-miR-6866-3p, hsa-miR-6884-5p, hsa-miR-6893-5p, hsa-miR-6894-5p, hsa-miR-7157-5p,
hsa-miR-7160-5p, hsa-miR-8076, hsa-miR-8080, hsa-miR-8081, hsa-miR-887-5p, hsa-miR-937-5p, hsa-miR-940, hsa-miR-9500

microRNA set: ZNF623
